phosphoribosylformylglycinamidine synthase activity
Caenorhabditis elegans, Gene Ontology annotations

Catalysis of the reaction: N(2)-formyl-N(1)-(5-phospho-D-ribosyl)glycinamide + L-glutamine + ATP + H2O = 2-(formamido)-N(1)-(5-phospho-D-ribosyl)acetamidine + L-glutamate + ADP + 2 H+ + phosphate.

Identifier: GO:0004642
Parent terms: is a carbon-nitrogen ligase activity, with glutamine as amido-N-donor
Aspect: molecular function
Evidence codes: IBA biological aspect of ancestor; IEA electronic annotation

Genes annotated directly (1):
- pfas-1 (putative phosphoribosylformylglycinamidine synthase): enables, IEA; IBA
